actomyosin structure organization
Macaca mulatta, Gene Ontology annotations

A process that is carried out at the cellular level which results in the assembly, arrangement of constituent parts, or disassembly of cytoskeletal structures containing both actin and myosin or paramyosin. The myosin may be organized into filaments.

Identifier: GO:0031032
Synonyms: actomyosin organization; actomyosin structure organisation
Parent terms: is a actin cytoskeleton organization
Child terms with annotated genes: myofibril assembly (52); stress fiber assembly (13); actomyosin contractile ring organization (7); sarcomere organization (35); sarcomerogenesis (1)
Aspect: biological process
Evidence codes: IBA biological aspect of ancestor; IEA electronic annotation

Genes annotated directly (6):
- ALKBH4 (alkB homolog 4, lysine demethylase): involved in, IBA; IEA
- CDC42BPA (CDC42 binding protein kinase alpha): involved in, IEA; IBA
- CDC42BPB (CDC42 binding protein kinase beta): involved in, IEA; IBA
- MYH10 (myosin heavy chain 10): involved in, IEA; IBA
- MYH14 (myosin heavy chain 14): involved in, IBA; IEA
- MYO18A (myosin XVIIIA): involved in, IBA; IEA

Genes annotated directly: involved in, IEA (7):
CNN1, CNN2, CNN3, F11R, LIMCH1, MYH9, PHACTR1

Genes annotated directly: involved in, IBA (8):
- EPB41L4B (erythrocyte membrane protein band 4.1 like 4B)
- ROCK1 (Rho associated coiled-coil containing protein kinase 1)
- MYH11 (myosin heavy chain 11)
- CIT (citron rho-interacting serine/threonine kinase)
- CDC42BPG (CDC42 binding protein kinase gamma)
- MYO18B (myosin XVIIIB)
- EPB41L5 (erythrocyte membrane protein band 4.1 like 5)
- ROCK2 (Rho associated coiled-coil containing protein kinase 2)

Further genes annotated to more specific terms (69):
IQGAP3, TTN, TMOD1, TNNT2, MYBPH, MYOZ3, FHOD3, IQGAP1, FHDC1, WDR1, FAM171A1, ITGB5, RACGAP1, SIX4, PDGFRB, MYBPC3, FLII, KLHL41, ACTA1, CASQ2, ANLN, IQGAP2, RHOA, PROX1, LUZP1,
A0A5F8AMX2, KCTD13, CSRP3, FLNC, MYOM2, NEBL, CSRP2, TMOD3, MYOZ2, LMOD2, SRC, TMOD2, ZYX, MYL9, TNNT3, MYOM1, MYPN, MYOM3, NDST1, IGSF22, PDGFRA, MYBPC2, CUL3, SYNPO2, ARRB1,
TNNT1, LMOD1, CASQ1, MYBPC1, CFLAR, ACTN2, KRT19, RTKN, PGM5, MYOZ1, SYNPO2L, F7GPG9, TNFAIP1, LMOD3, NEURL2, TMOD4, NRAP, PLEC, ACTN1
